Organism: Arabidopsis thaliana
Source: AGRIS AtRegNet (part 5 of 6)

DAP-seq targets, PMID 27203113, continued:
Cand2, AT4G13060, FAD2, AT3G60730, VCL1, RPS5A, AT4G07803, AT1G77810, GDH3, AT4G18000, TRM20, AT3G56275, NPC1, AT5G64320, AT3G59830, AT5G10980, AT3G08570, AT2G04470, AT3G42130, AT1G21660, AT5G16070, RBL4, AT4G34035, AT4G10190, AT3G25880,
KRP2, BBX21, AT4G31740, AT5G17830, AT1G77460, AT1G02590, AT3G21960, AT2G11690, ADS4, TTL4, AT2G30150, AT1G24530, CYCB2;1, SMG7, iqd2, AT4G29276, AT3G59930, AT1G60545, AT5G63087, AT2G47670, AT5G35775, AT3G29690, CIPK8, PUB17, MYB39,
AT5G11780, AT1G13880, AT4G13266, PLAT1, AT4G06539, AT1G12423, IREG2, AT4G23670, AT3G51700, AT1G09750, AT1G36925, AT1G10790, HK5, PTB2, AT1G50880, SAHH2, MIR869, AT3G42245, AT4G12510, GRI, AT4G05585, AT3G49115, AT4G07946, ROP9, AT4G03827,
AT2G16380, AT2G17705, AT5G22600, AT3G27884, AT5G65305, AT2G05441, GIL1, MEF29, AT5G03380, AT1G04040, DAR4, AT4G07830, AT3G61185, AT1G69572, AT4G05430, ATR2, AT2G30115, NHX2, GLP8, AT4G02360, AT3G07870, AT1G13990, AT4G16200, AT2G18680, CAM6,
AT1G47860, AT5G09345, EME1B, ERD5, AT5G62330, AT4G17440, AT3G52510, AKR4C11, CCR3, AT1G35435, NIT1, AT3G14190, AT1G44180, AT2G23330, AT5G43420, AT3G03240, GAMT1, AT2G22960, AT1G64800, AT1G57600, AT5G25960, AT1G45545, AT5G10190, CYP94C1, AT4G29620,
AT1G12000, CRK25, AT1G27200, DOF4.3, AT1G68820, AT5G66815, MIR166a, BGAL5, AT4G18660, AT3G53990, AT1G35995, AT5G57700, AT3G55430, PRR3, AT3G30570, AT5G38275, AT5G28698, RALFL5, ATXR2, AT1G66450, AT4G02930, ARF19, AT4G02733, AT4G02100, AT5G49301,
CRLK1, AT2G26940, AT1G51645, AT3G10290, AT3G50150, AT2G19460, AT2G10840, AT3G26511, BR6OX2, AT1G09880, AT1G08180, AT2G05490, AT2G14570, AT1G35990, AT1G55525, SEC15A, AT5G13890, AT2G32150, AT5G53610, AT1G34380, AT3G09060, AT2G34510, AT5G58920, AT3G22980, AT3G05152,
AT2G37840, AT5G24220, ALDH11A3, AT5G41140, AT5G23535, AT4G23205, GPX5, AT2G13860, NAP1;3, AT1G65200, AT1G12320, AT1G52680, AT5G42957, CHX2, AT3G23175, AT1G77280, AT1G76170, AT3G22968, AT5G53900, THY-1, SKS2, CYCJ18, AT2G39210, AT4G06525, NUDT11,
AT5G35416, RR24, AT1G56050, AT3G61389, AT2G17500, AT2G13890, AT4G20450, AT3G46850, CNGC1, AT3G46410, AT3G33555, NAC019, AT3G43750, AUG4, PGGT-I, AT1G29640, AT1G14190, AT2G32030, AT3G61690, AT4G04223, PI4K GAMMA 7, AT1G63010, AT2G13630, LOB, SSI2,
AT5G33395, AT2G32470, AT1G73600, AT3G26440, AT3G24750, NRT2.5, AT1G68340, AT4G37950, SFP2, AT4G09880, AT4G12160, AT2G44300, NAC023, ACC2, PUB29, AT4G36105, LCR55, LHT1, AT3G61170, CTC1, AT1G43020, AT2G25500, AT2G23450, ARLA1C, AT5G26720,
ACA7, AT2G14285, PDK, AT1G27100, AT5G01215, AT4G29654, PP2A, NUC-L1, AT1G13940, AT1G05894, AT4G10360, cPT5, AT3G51090, AT2G29970, AT5G43401, TIC55-II, MYB305, CKX5, AT1G10380, AT5G42250, AT3G19200, AT5G32613, IAA18, AT2G06830, AT1G48750,
SRT1, AT4G37880, RRP41L, VPS24.2, AT5G35830, PUM15, AT5G38170, AT4G14920, AT2G46930, AT2G14280, LCR9, AT1G49310, AT4G05581, AT5G47490, ECT8, AT1G40076, DREB2B, PKL, AT2G16610, AT3G55646, AT1G65220, OFP10, IGPD, AT5G63460, ATP-PRT1,
AT4G08264, UGT73B2, AT5G58680, AT2G14692, ROPGAP3, AT2G29000, AT4G08650, AT2G04690, AT5G49435, UMAMIT10, AT3G61118, AT1G19620, AT2G23808, SDHAF2, AT5G65207, AT4G08280, HON4, AT2G14115, DAZ2, AT2G01820, AT5G37320, AT4G34588, IDL3, AT5G33380, AT3G57160,
EMB2799, AT1G62863, AT5G07960, AT1G06510, AT3G23085, BIN2, AT1G32250, AT3G26340, AT3G55180, AT4G08400, AT1G52370, CUC2, ABI4, AT3G01325, AT2G34835, AT4G02320, AT5G60760, AT3G32036, AT1G76190, AT5G04170, AT5G37125, MYB19, AT1G70581, SKU5, AT1G44641,
ACS6, AT5G33422, AT1G56530, UDG4, BOU, AT5G48510, AT4G33905, AT1G42525, AT4G12870, CID7, AT4G29640, AT5G53420, AT2G03320, AT1G28250, HAT9, AT2G40530, BT3, AT3G27640, AT5G14350, AT3G46080, AT2G21640, AT5G37650, SK2, AT1G21060, AT3G46810,
MC4, AT3G49307, AT2G30990, ARFD1A, AT4G09700, AT1G35830, AT5G38212, AT1G62050, CMPG2, LOS1, RTL1, PUB26, AT5G45905, AT5G37150, AT3G44005, AT2G05082, JAZ10, AT5G01890, AT1G55260, GH9B1, AT1G56220, J8, ckl7, AT1G44094, AT3G43442,
AT5G59480, ANAC026, AT5G44705, AT1G09060, AT4G25410, AT1G70080, AT1G42580, AT5G07475, AT1G77610, AT5G35912, AT5G62627, AT5G23360, PUT5, MGH3, AT1G67105, AT3G42622, AT3G43260, RHS13, AT5G27850, AT5G23908, AT1G76010, HCF243, AT4G34560, AT5G27430, SPL7,
OBE2, AT4G26288, AT5G64640, AN3, MAN7, NPC4, AT1G19450, EMB1691, PRB1, AT3G44330, PHOS34, AT4G05550, NRS/ER, AT4G25090, SPL12, AT3G62940, AT1G32460, AT1G57565, RGXT1, AT3G46310, AT1G11920, AT2G46630, PHYLLO, AT2G43890, AT3G32389,
AT2G15950, AT1G02460, AT5G62730, AT1G23790, AT5G34810, MPK9, AT5G48700, LCR83, AT5G49540, HY2, AT2G35430, CCS, AT1G36260, FKGP, AT5G41450, AT1G34281, RGF7, AT5G49640, GA3OX1, UBQ12, AT1G63110, AT1G30190, AT2G16690, AT3G44190, SPS1F,
AT3G43740, AT1G09483, AT5G28930, AT1G31875, AT1G77150, AT3G33595, AT1G05870, AT4G28370, AT1G07760, MIR156a, AT1G73780, AT1G65940, AT5G26582, AT5G10420, AT5G48310, AT1G42190, AT2G47890, AT2G17850, AT1G72490, NSP3, GSTF6, AT5G66840, AT1G02650, AT3G05470, AT2G37440,
NodGS, bZIP23, AT3G26020, AT5G36300, AT5G30495, AT5G38910, AT1G50325, AT4G23350, UGT84A2, AT1G35330, AT3G44096, AT2G13705, AT3G57958, AT2G30933, AT1G58310, MLO4, NLM1, AT1G23340, AT2G27080, AT3G19530, AT3G42970, AT1G34680, IBS1, AT5G12060, AT5G53451,
AT5G43105, AT4G13505, AT1G77932, AT1G67820, COBL1, G6PD1, AT5G35400, AT2G17110, AT3G22260, SVR1, AT1G30784, AT2G01240, AT3G29771, SCRL18, AT1G17780, RH8, MSL10, APRL6, AT1G32172, ASL5, HVA22E, GRP9, UBC10, PDIL1-5, AT4G37810,
MAF4, AT5G39365, PANK2, NF-YC5, UTR6, AT2G02610, AT1G04340, AT4G26540, AT3G52055, PRT1, AT3G43546, UBC4, MGDC, AT1G36280, AT4G23500, AT5G66480, ERF9, AT1G29830, AT4G10290, TOP1ALPHA, AT1G72510, AT5G44820, AT5G61835, AT1G33120, AT2G38823,
AT1G55265, AT2G05090, GBF1, SK6, AT1G35740, SCPL19, AT2G16535, AT4G24060, AT5G16230, AT5G19257, AT3G43635, CRK39, AT1G67000, AT1G57670, AT1G76270, AT4G06557, AT1G36890, AT5G24318, AT4G30450, CPL2, AT1G18170, AT3G30714, AT5G39470, ATE1, AT4G01130,
RIP1, AT2G05670, AT1G47880, AT1G42120, AT1G06860, ETR2, VIP1, AT1G16670, AT1G76670, MPK2, AT5G55565, EDA2, ACA6, AT2G15500, BAT1, CPZ, AT4G34800, FUT6, AT3G09960, AT3G24518, AT5G03600, LSD1, AT5G17270, AT2G29660, AT1G52050,
MIR826a, AT1G11112, AT4G03090, AT1G28447, BGLU47, AT3G23940, AT3G51620, AT2G37130, AT3G51220, AT1G02228, AT1G31550, AT5G25270, ICK3, MPL1, WSIP2, EXPA2, AT2G27770, PAA1, AT4G04880, AT5G40275, AT2G04360, AT2G36630, AT3G13940, AT5G19095, AT2G02835,
AT2G24800, AT1G78310, AT4G24050, EIN2, AT3G03580, AT1G05930, AT1G53620, CYP706A5, AT1G50100, AT2G41410, AT4G34780, AT5G35796, AT5G28520, SDH2-1, AT1G30760, AT1G56690, AT2G02910, AT5G41440, AT2G26810, EDD1, AT1G71680, AT2G01310, AT3G43980, AT1G19200, PLC1,
AT4G03370, AT1G17940, GRF4, AT1G70150, BSMT1, KAT2, FBR12, PSY1R, AT3G30310, AT4G18282, ACR4, PYL2, AT4G06639, MEE38, AT2G18840, AT5G12270, AT5G46150, BSL1, CYCD4;1, DOF2.4, AT4G13990, AT3G49440, AT2G04050, FUR1, UGT74E2,
IPT1, CSLC12, AT1G33940, AT5G19110, AT2G16930, GAUT14, AT4G13320, AT3G31810, HA4, AT4G00872, bZIP48, AT5G60720, AT4G18670, AT3G28650, AT5G47160, AT2G27180, AT5G51340, GID1C, AT4G15080, ERF1-1, XSP1, P1R1, AT5G44417, AT4G06528, AT1G19260,
AT3G21050, KELP, AT1G53345, AT3G26750, AT3G32023, AT3G07195, AT2G46140, AT2G39980, AT1G13130, AT3G29580, AT1G72570, AIR12, AT5G53775, BRK1, AT2G05435, AT3G29774, AT5G28824, AT3G14920, AT1G58410, AT1G36210, GLR2.5, AT4G27052, LCR38, CRCK3, AT3G58795,
AT1G61688, AT5G63941, WRKY46, UGT85A3, SCRL10, AT1G70505, AT5G39560, NRPD2A, AT3G18230, MYB70, AT4G21215, SEH1H, AT3G32904, AT2G02498, AT3G56580, AT1G26450, AT4G26190, AT1G32045, AT5G20050, AT5G40140, AT1G68440, AT4G12260, MYB24, AT2G39960, AT5G54980,
AT3G09830, MIR397a, AT2G16010, AT1G44191, AT1G02550, SYP21, AT1G35617, AT3G05810, PHT4;5, AT59, AT2G28970, RUXF, TIFY8, AT1G70970, AT2G36916, AT2G26215, WRKY29, CYP702A3, AT3G51140, AT5G44600, AT5G40050, LPPepsilon2, ENT4, AT4G04105, AT3G28710,
AT3G52105, AT5G28143, JKD, AT3G33163, AT5G27690, ASL15, SQE6, AT2G17305, AT1G71140, HB-7, AT5G42310, AT5G64343, ATPK7, AT1G31163, AT1G65483, TTA1, AT2G14535, AT3G02250, AT1G14470, AT5G38010, AT4G26390, AT1G56630, GSTF10, MFP2, AT5G54620,
AT1G48820, AT4G29100, AT5G02330, AT3G27831, AT1G18390, AT1G49490, AT5G24600, CYP71A22, KCS10, AT3G30430, CESA5, AT5G24610, ACR5, AT2G20050, AT1G77145, AT3G20990, HAL3A, TPS21, GDU1, AT2G31210, AT4G15765, AT5G52990, AT1G79130, AT2G40580, AT5G06540,
AT3G17998, AT5G47070, PXMT1, RABG1, AT4G07931, AT3G43840, AT1G14950, AT3G04732, AT5G28056, AT2G02290, AT1G13470, AGT3, MRH6, AT2G05647, AT5G57785, AT4G11211, GUS2, NAC099, AT2G32350, AT4G06571, AT4G14290, VMA10, SNL5, AT3G07940, BIGYIN,
AT5G57410, AT4G32105, AT3G29636, AT5G46040, SAL2, AT5G49680, AT2G40770, AT5G13940, NGA4, AT1G37012, AT3G22345, AT5G65920, AT3G42900, AT1G47915, AT1G34315, EOL1, AT2G24330, AT1G52905, FOP1, AT3G42940, AT5G66050, RTFL5, AT3G11300, AT3G48630, AT4G23364,
AT1G19000, CSLB01, AT4G05018, ROPGEF7, GATA3, RBP47A, AT1G49730, GATA20, AT5G04267, AT5G07800, VSR3, AT1G43940, GLP5, AT1G66760, EXPB2, APG12B, AT1G51900, COQ3, AT1G19390, AT1G53010, AT1G17960, REV1, PLL2, AT5G28463, KAS III,
GRP5, AT1G19160, AT3G17110, AT5G10890, AT4G23493, YUC9, MIF2, AT3G24450, AT1G44830, AT1G11090, MYB115, IGMT2, AT1G71710, AT1G56423, AT2G15320, AT5G44970, KAPP, AT1G65240, AT2G33250, AT3G28530, EMB1895, AT5G34828, AT3G51390, ZFP10, AT5G41120,
AT5G45950, AGT, SHB, HRGP1, NOGC1, AT4G35510, AT3G42471, AT5G27495, AT2G17010, AT4G29650, MTN1, FMO GS-OX5, AT4G09520, AT1G05615, smB, AT4G33865, AT5G39840, AT4G08570, AT2G02700, AT4G04545, MUM2, AT4G23760, AT4G15610, RLP15, AT2G35840,
AT3G61300, AT1G52420, EGY1, AT1G68670, AT4G39380, AT3G49130, AT5G34869, AT2G22760, AT4G27660, AT3G07660, AT1G64360, AT3G54780, AT2G10830, AT4G18975, RRA3, AT4G37700, AT4G05590, AT3G30400, AT1G75670, AT4G39672, AT5G38396, AT5G05130, TRFL9, AGL53, DOGT1,
AT5G26640, AT4G03200, AT2G34890, AT1G65920, IND, FUT11, RIC5, AT2G30032, AT3G11760, IPK2a, MES15, AT4G11950, BHLH100, AT4G21700, AT5G33398, TINY2, AT3G48450, AT1G44075, AT4G01400, AT4G25672, AT3G28240, EXT11, AT3G49142, RPAC43, AT1G24300,
NCED9, AT2G24530, AT2G16225, RHA2A, AT1G53543, AT2G16460, AT5G65120, AT3G01870, AT5G13825, AT4G09625, WRKY34, BGLU33, AT2G14110, TBP1, CBL8, bZIP43, AT4G17280, AT1G52990, AT5G20670, AT3G01880, AT1G65907, AT2G06940, RIC10, AT3G25940, emb1211,
MGP2, AT4G31430, AT1G73810, AT2G04250, AT3G54310, AT3G11130, AT2G10990, AT1G35570, AT1G48590, MRB1, LTP5, AT2G13851, CYCB1;4, PSD3, TSM1, AT3G27400, SIB1, MIR172b, LYK3, AT3G27910, AT1G50410, AT3G20490, AT4G07812, LBD37, AT1G54980,
MEE20, AT2G41890, AT4G36850, AT4G26060, hemb2, AT4G03811, LACS1, PUM6, AT5G25757, PAO2, CAX1, AT4G14743, NHO1, AT3G58640, AT4G04293, AT4G31895, AT4G02170, AT1G09794, BON3, ATCTH, SHA1, IRX14, AT5G35890, AT5G39530, c-NAD-MDH2,
AT3G30685, AT2G28220, AT1G60690, AT5G41380, PRK4, CRK42, BON2, IDD11, MIPS3, AT5G63700, NUDT10, HK1, AT2G29670, KUP6, AT3G21970, GRF6, AT3G11680, AT2G38830, AT5G41640, AIL6, AT2G05560, AT2G14440, BOR1, AIG1, AT5G41590,
LAX3, AT2G05753, AT5G56400, AT3G48526, AT5G08075, AT1G44890, LAG13, AT1G30845, AT2G27440, AT4G15061, REV3, AT2G22482, AT3G44400, AT4G21445, ACD6, AT2G05360, AT3G14560, AT2G21780, AT5G04480, AT2G20080, AT3G47180, AT5G02650, AT1G52430, BFT, AT3G26147,
AT1G11850, AT5G39581, AT1G69130, LNG1, AT5G42930, AT1G05575, AT3G45990, AT5G60335, AT5G53570, AT1G54790, AT1G62530, TPS4, scpl25, AT1G36320, WSD1, AT4G39955, LCR52, SRF5, G18F, AT1G65570, AT1G23724, AT1G57660, AT2G21300, CPK15, AT5G45530,
AT4G02410, AT3G05193, AT4G22450, AT5G08240, AT2G11110, AT2G14190, PDF1, AT3G29050, GATA17, PRF5, AT3G60700, AT2G23755, AT1G58110, AT2G35280, AT1G11620, AT3G44060, AT3G55735, AT3G03420, AT1G37113, DIN11, AT5G38220, eEF-1Bb1, AT3G13229, LOX4, ANX2,
AT1G50730, HMT-1, LGO, AT3G48515, RHD4, AT3G10610, AT3G31317, ZCF37, AT5G35180, AT1G07080, AT1G05140, MEE3, CYP84A4, RPE, PEN3, AT2G02795, KAT5, AT1G35461, AT5G13140, AT1G03982, AT4G07944, AT2G05250, RCD1, AT5G17073, ACR7,
AT3G03620, AT3G07840, FNR1, THY-2, AT4G08262, MKK9, AT1G20300, AT3G13435, DGL, AT1G75650, AT1G27030, SERAT2;1, OFP11, AT1G42490, AT2G19796, AT1G73480, PPT1, AT3G29420, AT1G24062, AT5G51180, AT5G58660, ATB' ALPHA, AT4G00290, AT5G63350, AT5G25860,
SOS4, AT1G42650, AT5G35800, EMB140, AT3G22270, AT1G23074, AT1G75388, FVE, AT3G03940, HO2, AT5G02450, AT1G15670, AT3G29340, AT5G62890, AGP27, DUF5, AT4G08660, AT1G03020, FKBP15-1, NF-YB11, AT3G17230, AT1G23980, AT5G52740, AT1G67780, SAUR9,
AT3G45690, FRUCT5, GLR2.9, SCRL9, AT1G21830, AT5G18210, SAM1, CKX7, AT2G18560, AT5G41761, EXO70H3, AT2G03500, AT3G29385, AT5G35405, LUP5, PP2-B4, APS3, AT3G62960, AT5G51930, AT1G75870, AT1G27210, LBD1, EMS1, AT5G02830, AT1G75610,
PMAT1, SCRL4, AtSec20, AT5G23890, AT4G19829, AT2G46995, SNAP33, AT5G55350, AT4G00300, PCR1, CHR4, AT3G01230, AT5G07580, PAP1, FAD3, AT5G05030, AT1G31720, MBD6, PID, AT1G31690, AT4G16640, RABG3d, AT2G43440, AT5G67120, AT3G44175,
AT5G57123, MAC3B, GH3.1, AT1G63580, AT3G31990, AT5G18404, GGH3, CYP705A13, VEL3, AT4G04660, AT5G50915, AT4G29700, CLPP6, AT1G04200, AT5G34770, AT4G36820, AT3G09405, TTL2, VHP2;2, AT3G43431, AT1G67270, AT4G36460, CPK22, AT5G04860, AT1G32110,
AT5G06520, AT4G39190, SAR2, AT1G03960, MAF1, LBD13, ATBETAFRUCT4, AT4G40011, CLE4, AT1G34405, AT1G31835, AT5G19070, ORP3B, ESE2, CLS, AT2G28570, CRK40, AT2G25370, AT4G22560, CYP71A13, AT1G68070, AT3G11880, AT1G48870, AT5G62830, AT5G44010,
RWA2, GDH1, GDU5, AT4G27930, MYB100, AT3G20270, AGL23, AT4G16745, AT1G73660, AT5G17140, AT2G09388, AT5G59540, AT1G24068, TPS8, WRKY42, AT1G61330, MAP1D, AT4G14661, AGL33, CMT3, AT2G11660, AT3G15358, PIRL7, sks7, AT1G68260,
VIM2, AT1G10000, AT2G41445, AT3G54580, AT5G40450, APRR6, AT3G12900, NF-YA9, TBL2, RING1A, AT1G29210, AT5G64690, AT4G22730, AT4G08136, AT4G21910, IIL1, AGAL1, LRR XI-23, AT1G56500, AT1G22540, ARF4, MLP31, AT2G29210, AT1G62520, AT5G49900,
AT4G28770, AT5G27220, AT5G25420, CYP78A8, MEE55, AT3G46360, AT2G27430, AT5G24010, NAMT1, AT1G10390, AT2G19790, AT4G24630, EXP26, AT2G18323, IMS2, AT5G15790, AT2G38090, AT4G30662, VSR6, AT2G05294, FLC, AT3G45245, NAS3, MLO15, CCX4,
AT5G66816, SULTR3;2, DYT1, AT4G21192, AT1G30090, AT4G08330, AT1G54050, RKP, SBT5.4, AT1G27640, IQD5, AT1G67330, AT1G30710, NAC073, AFP1, mtLPD2, AT2G46640, AT5G37710, AT3G48235, EC1.2, AT4G16748, AT1G59740, CLE41, UCNL, AT4G19870,
AT3G42450, AT5G55960, AT4G08599, AT2G44930, AT1G41840, AT1G56233, RR2, AT1G65750, AT3G28800, AT3G28915, AT2G22530, AT1G15810, AT1G42980, AT5G65685, AT5G49860, AT3G51230, AT3G01322, BZIP60, RR13, AT4G08860, AT1G64540, AT1G52695, AT1G67280, MIR160c, AT5G56390,
AT4G16260, AT3G29010, RABA5d, AT5G19015, AT5G59410, HIPP21, VLN3, AT3G50560, AT1G24657, AT5G23100, AT2G38180, AT3G10912, IPT5, AT3G47940, AT2G11010, AT4G00651, AT3G45500, AT1G69523, AT3G42712, ADF7, AT1G73390, AT3G01015, AT5G42146, AT1G43770, AT5G62360,
AT3G55810, AT3G42803, KAN2, PI, AT5G35914, ENDO4, AT5G33280, AT1G36441, UBC25, AT5G14710, AT1G03260, MEB2, AT4G17140, PP2-A15, AT4G32800, AT1G08800, ENT6, ABCB4, AT1G10280, TPPD, AT1G45403, AT3G21338, AT1G52560, AT4G04960, AT4G05505,
AT1G07728, AT1G36745, AT1G76878, SAG29, AT2G36730, AT2G01410, AT4G07664, AT3G46960, AT5G56040, AT2G38610, AGL83, AT3G43180, AT4G03030, WRKY47, AT1G68240, AT5G37690, AT4G00342, AT5G39640, KCS6, CUL4, AT5G50012, LOL1, AT1G49290, AGP14, AT5G47510,
CML41, AT1G51870, AT5G22608, AT1G27660, UND, AT4G14305, RTFL17, AT4G18905, AT3G30727, AT1G02990, AT5G35580, AT1G50590, GRP-3, LigB, AT5G52530, AT3G53550, AT1G54955, AT5G01380, AT3G61827, AT3G56520, AT1G62886, AT4G20200, LTP3, AT5G46890, AT1G14345,
CYP702A2, AT4G29610, AT3G62260, AT2G19825, AT5G64552, TOPP5, GLR2.4, PDE345, AT5G61170, AT2G43260, AT2G19400, CRF12, AT5G28465, AT3G09980, AT1G51250, CYP79C2, AT2G04710, AT5G65320, AGL66, PCME, AT5G52840, AT2G42330, AT2G31902, UMAMIT9, PEPKR1,
AT5G29380, AT5G48335, BGAL12, AT5G03660, AT2G03900, GLTP2, AT3G23200, AT4G19970, AT1G53163, ASG2, AGP6, cwINV6, AT1G63105, CSI1, AT3G61035, AT2G16505, AT1G66830, ACS10, AT4G03726, sks5, AT4G39060, AT1G22830, AT2G28940, AT4G29030, AT4G32870,
AT5G44380, AT1G36915, AT1G47900, AT2G24620, AT3G19100, GAS41, AT1G77090, AT3G04903, AT2G14730, PANK1, AT1G36970, AT4G36580, TMT1, MBD9, AT2G06090, AT4G10330, AT2G41820, AT3G16900, AT5G51770, AT1G30920, DEAR2, NRT1.8, AT3G45230, AT2G20595, AT1G48720,
AT2G13140, XTH16, AT4G11020, RIE1, AT1G10120, AT4G17810, LAS, AT3G22970, AT1G30290, AT5G02430, AT5G38705, AT1G19380, AT1G21395, AT4G14358, AT2G28310, AT5G61345, PUM17, GH9B15, AT5G38620, AT1G42590, AT4G21216, RBL1, AT5G50050, OFP7, PP2-B5,
AT5G62780, AT4G10210, AT3G46020, TPX2, AT2G05812, AT2G41225, CER7, AT4G08580, AT2G23120, PDE329, AT1G36070, CALS1, AT5G41020, AT1G24388, PDF1.2c, AT1G33180, AT1G61550, AT3G33575, AT4G08691, AHL19, AT2G40800, AT2G06450, AT1G75717, AT3G42656, AT2G19700,
BZIP9, AT1G80510, PGR7, AT2G23910, AT5G66820, AT5G28892, AT1G09932, AT3G57450, AGL72, BBX27, LIL3:1, AT2G23500, AT3G30183, ARR11, RALFL6, AT3G31960, AT3G05220, AT1G19025, AT1G18280, AT5G54370, PTR3, AT3G52830, AT3G07820, AT1G43810, AT1G22610,
AT1G17620, SOS3, AT4G24780, KNATM, AT3G28950, AT1G23040, CLA1, LBD40, PERK8, AT1G54575, AT5G38000, AT1G55210, AT1G61270, AT3G43722, AT5G26233, AT1G67600, AT1G54200, AT3G22057, GSH2, GH9A1, AT3G21620, HVA22H, AT3G10320, AT2G07185, AT1G79510,
AT3G48950, AT2G15760, AT5G35735, AT4G08455, AT3G29240, TPPB, AT1G80400, AT4G27270, AT4G30380, AT5G41420, SCPL13, AT2G22200, AT3G16600, AT5G35738, AT5G64110, AT4G19010, AT5G20760, AT4G08134, AT2G14940, AT3G19055, AT3G47680, LTP4, AT5G57510, AT1G66210, RD22,
AT1G15400, AT3G21140, AT2G12100, AT3G51210, AT1G52840, AT2G12620, AT5G60710, CYP81D3, AT5G29560, UBP19, AT3G46890, RTFL8, AT3G47280, AT3G61770, AT5G04780, AT5G61670, IQD25, TT2, AT3G26134, AT5G46080, AT5G03920, CYP710A3, AT5G23920, VFB1, AT5G63440,
AT5G18260, GLYR1, LHW, WIH2, AT1G20070, RR23, AT2G30760, AT3G07670, LBD33, AT5G06685, AT4G20310, AT4G08874, AT5G62623, BRG2, AT3G44810, OPR3, OFP1, AT3G25810, AT5G64855, AT5G37620, AT5G33300, AT4G31330, MYB56, AT5G46710, AT3G52500,
AT2G13706, AT5G50350, AT5G35601, AT1G26370, AT3G07860, ENODL20, AT4G19095, ATL4H, AT5G06800, AT3G49030, AT1G09935, AT2G03920, AT2G04680, AT3G30835, PAP6, AT5G60964, AT3G28865, AT5G19580, LCR16, AT4G39404, AT3G02430, SWEET6, CRS1, AT1G77310, AT1G30030,
AT5G02420, WRKY2, NIC1, LARP6a, AT5G24990, AT2G11140, CDC48, AT2G39160, ENODL12, HSFC1, AT2G38970, AT3G03570, AT3G48195, AT1G22470, AT5G62240, AT5G39900, ZW2, PTF1, AT3G18840, AT1G19190, AT5G61340, SPC98, AT5G41750, PP2-B8, AT1G31460,
CYP71B11, AT1G64730, CUL1, SYP131, AT1G60580, AT3G13226, XIC, AT4G10970, AT1G61790, AT1G13605, AT3G29180, AT2G27830, AT1G62020, AT5G56544, UCL1, EXP3, CTR1, AT3G17520, MYB60, AT1G77655, AT1G66190, PHB3, AT4G18180, AT2G05820, PRR5,
AT5G42235, AT5G21280, scpl21, PUMP1, AT2G30460, LBD11, AT1G59835, AT1G61065, PAE2, AT5G17795, ABCB6, AT2G31490, RSL2, AT1G72350, AT4G15160, ARI9, GA3OX3, AT2G34820, AT2G15260, AT4G13575, AT5G59613, GLP6, AT2G23710, AT3G48760, XRI1,
AT5G13205, AT2G40310, AT1G65550, AT3G42920, AT2G32020, AT1G44120, AT2G13547, AT4G22250, AT2G15340, emb2170, AT1G11300, DRM2, AT2G25030, AT5G23870, MBF1C, CYP705A1, NAI2, MIR172d, MIR426, AT3G28610, AT5G25850, ZF14, AT5G07152, AT5G24320, AT2G15900,
AT3G18350, AT1G73950, MIR775, TBL9, AT4G08028, AT2G18370, AT3G02500, AT5G15950, AT4G07840, AT4G08450, AT2G04045, AT1G77600, AT2G04300, AT3G10900, AT3G07070, AT3G30790, AT3G29970, AT3G04180, CYP705A32, LAZ5, AT1G72250, PUM4, AT4G28350, AT5G21060, DREB1A,
EXPB1, CYP711A1, AT5G10650, MYB93, AT5G26270, SMO1-1, LTPG2, AT2G43500, AT2G15630, AT4G31140, AT4G12820, AT3G42590, XEG113, AT4G18375, AT3G01930, AT2G20420, CYP702A6, WAT1, ERD2B, AT4G16650, AT2G15240, AT2G09953, AT3G10890, AT4G00752, AT3G33169,
PIRL1, WVD2, NAC014, ESM1, BSU1, AT3G39935, AT2G11870, AT1G63740, TGA9, AT5G38940, AT2G47540, ICE1, AT1G54930, NF-YC8, KIN11, NF-YB5, AT2G20625, AT4G13580, AT4G09450, SCRL13, BLH11, LBD39, AT3G58560, AT3G44640, TPR3,
NIG1, AT2G14247, GulLO2, AT5G27870, MEE15, AT4G15960, STP11, AT4G23610, AT5G50020, AUD1, EXT4, AT3G05150, ACR3, PYL5, AT4G23915, AT3G25597, MIZ1, LRX2, AT2G33320, ARI3, AT1G75370, AT5G37475, AT2G14070, AT2G37120, CHI,
MEK1, AT5G13360, SP1L1, AT2G14690, AT4G31420, AT4G28397, AT1G49690, MSR2, AT1G11593, AT1G73580, AT1G26730, AT3G18060, PSKR1, AT4G36925, AT3G44805, AT4G08670, AT2G23093, LCR26, AT4G39700, AT1G19968, AT3G01820, ALMT6, AT3G54880, AT1G33950, AT1G68600,
AT1G33790, SWEET11, AT4G20040, AT2G26692, TRY, RECQSIM, AT3G24210, AT4G02715, AT2G42365, AT1G63190, AT2G03300, AT2G05635, AT3G28350, CCD8, YUC2, AT1G60060, AT5G57670, AT3G10080, AT2G17410, AT5G63905, AT2G07620, AT1G51240, AT3G42190, ADT4, AT3G25290,
AT4G13690, AT4G33980, AT3G14240, AT4G15620, AT2G14870, ABIL4, AT1G16905, AT5G53960, AT1G04990, AT4G04985, AT4G13200, AT5G43040, GEM, AT1G73320, MAPKKK15, SCRL22, AT1G51035, CLV1, HB-1, AT5G47430, GGP3, AT4G02660, FUT12, NRP1, AT3G24535,
AT3G06200, MYB76, NINJA, BGLU28, AT5G48480, AT5G27330, ABCB11, UCN, NAC050, AT2G07320, AT1G06250, AT4G14900, AT4G16430, AT3G17830, AT1G76065, LARP1b, ZCF125, VPS2.3, RBOHA, MES13, CLE5, PRX52, SCPL43, SCL8, ASP5,
AT4G13450, AT2G42660, AT2G04280, AT5G15070, AT5G33000, AT3G10930, BCB, AT4G25160, CHX18, AT2G05890, AT1G55550, SLAH1, AT5G50361, AT1G71360, AT1G14549, AT3G55795, AT3G15350, AT2G21655, AT1G21370, CYP735A1, AT4G03950, PHT1;1, CMT1, Lhca5, AT1G28160,
RAP2.6, MMZ3, AT1G47317, AT1G23240, AT5G20550, LHCB2.2, AT4G16560, ARF13, AT4G22020, GPT, AT5G35100, AT2G03960, AT5G56530, AT2G13463, AT1G35780, PDLP6, BEE1, AT4G27480, AT4G04255, CLE26, LPPepsilon1, AT1G07970, AT5G34871, COL5, HXK2,
DML2, AT5G25415, AT3G10470, AT3G14075, AT1G19230, GRL, AT5G17950, AT3G28630, DPMS2, DEG7, RLP6, AT3G30705, AT4G09870, ENODL13, ILR1, AT5G26350, AT1G28700, NLP7, AT1G34510, AT4G17483, AT3G23690, AG, IDL4, PP2C52, AT3G16175,
AT3G52705, AT5G03220, HB-8, AT3G15650, ATG8H, BEH1, MDAR1, AT3G29572, AP19, AT4G08990, ABCG2, AT5G41960, CYP81F4, AT1G52450, AT5G52272, AT2G38710, AT2G07212, AT2G11630, AT2G27780, AT5G64816, FTM1, CYP81D1, AT4G23520, ACT12, AT5G50310,
AT3G29430, AT1G01100, HTR11, AT1G15560, AT5G54480, GPDHp, AT5G53010, AT2G05680, NHX1, AT3G04170, AT5G15265, AT4G30060, AT4G37520, AT1G69190, AT4G30170, AT5G43120, SPL4, CIPK16, PDF2, MYBC1, AT5G42203, AT1G78460, RSH1, ETR1, AT5G44410,
AT4G07965, AT4G11400, AOC3, AT2G10555, NGA1, MES5, ABCC1, CLE20, AT5G45650, AT5G41770, OFP14, AT3G50337, AT2G39300, WAG2, AT5G38710, PETC, IPT3, AT5G03370, AT5G46810, SQE2, GSTF11, VAMP721, AT1G35735, RBP45B, AT2G09956,
AT4G04580, MIR822, PAP3, AT2G05690, AT3G29260, BPM2, AT1G14090, AT5G42232, AT4G26490, AT3G21040, SGP1, PLP9, AT1G04360, AT3G61826, AT3G59620, AT2G40560, HAP8, AT1G11220, AT1G13370, AT4G15953, AT4G10700, AT1G11780, AT5G04310, SADHU3-1, AT3G45210,
CYP79F1, CYN, ckl12, AT3G63400, AT5G35356, AT2G05060, AT1G36185, CIPK23, AT5G42840, CHX17, AT2G43445, AT5G48657, AT3G22550, AT1G61620, AT3G01516, AT5G41170, AT3G53930, ATM1, MEE62, AT4G09425, AT5G61330, AT5G43035, HA7, AT2G40420, AT4G22190,
AT2G35260, AT2G44220, AT4G30230, XCT, ALMT1, AT1G47480, EXO70D2, AT5G04250, AT5G32925, CPK4, AT2G45390, AT5G28820, NAS4, AT1G55710, AT3G44140, mMDH1, AT5G28600, PIF4, AT2G17055, AT1G19530, AT2G09795, AT4G17470, PYL13, AT1G54445, AT3G07310,
AT4G13550, CAD6, LBD5, AT2G30090, CHIL, AT3G57420, KAB1, AT3G42433, AT1G28180, CPA, AT1G68250, AT5G40860, AT1G06360, AT2G30050, HVA22B, AT1G14630, AT1G29620, AL4, GRX480, AT5G24580, AT3G04600, AT2G11135, AT3G27880, PSKR2, AT5G28580,
AT4G19400, AT4G26650, AT5G46295, AT1G64330, AT1G59675, AT3G27883, MSL9, AT5G25570, AT5G54030, AT3G62990, AT1G28240, AT5G60160, AT2G12440, AT1G67310, SWEET13, BBX28, AT1G42470, AT1G35612, AT1G25240, AtPOT1b, AT5G61680, XI-I, AT5G43710, XCP2, AT2G14990

Transcription factor: HB23 (AT5G39760)
